Organism: Homo sapiens
Source: Enrichr library PFOCR Pathways 2023
Set type: genes read from a pathway figure of a published paper
Resource: https://pfocr.wikipathways.org/

Genes (11):
ACOX2 APOC3 FABP3 PCK2 ADM DBI ACSL3 SCP2 RXRB SCD HMGCS2

Gene list: PMC6705791 F5
Study: PMC6705791
